Organism: Mus musculus
Source: TFLink, small- and large-scale evidence (part 3 of 5)

Targets, continued:
Ift43, Ift46, Ift52, Ift54, Ift56, Ift57, Ift70a1, Ift70a2, Ift70b, Ift74, Ift80, Ift81, Ift88, Iftap, Igbp1, Igdcc3, Igdcc4, Igf1, Igf1r, Igf2, Igf2bp1, Igf2bp2, Igf2bp3, Igf2r, Igfals,
Igfbp2, Igfbp3, Igfbp4, Igfbp5, Igfbp6, Igfbp7, Igfn1, Ighg1, Ighj1, Ighj2, Ighmbp2, Ighv1-12, Ighv1-15, Ighv1-31, Ighv1-5, Ighv1-52, Ighv1-56, Ighv1-63, Ighv1-64, Ighv1-67, Ighv1-69, Ighv1-71, Ighv1-74, Ighv1-76, Ighv1-78,
Ighv1-81, Ighv1-84, Ighv15-2, Ighv2-5, Ighv2-6, Ighv5-9, Ighv7-1, Ighv8-12, Ighv8-4, Ighv8-5, Ighv8-6, Ighv8-8, Igkj2, Igkj3, Igkj4, Igkj5, Igkv1-99, Igkv12-38, Igkv13-85, Igkv20-101-2, Igkv3-1, Igkv3-2, Igkv4-50, Igkv4-71, Igkv5-39,
Igkv7-33, Igkv8-19, Igkv8-24, Igkv8-34, Iglc2, Iglc3, Iglc4, Iglj3p, Iglj4, Iglon5, Iglv3, Igsf1, Igsf10, Igsf11, Igsf23, Igsf3, Igsf6, Igsf8, Igsf9, Igsf9b, Igtp, Ihh, Ik, Ikbip, Ikbkb,
Ikbke, Ikbkg, Ikzf2, Ikzf3, Ikzf4, Ikzf5, Il10, Il10ra, Il10rb, Il11, Il11ra1, Il12a, Il12b, Il12rb2, Il13ra1, Il15, Il15ra, Il16, Il17b, Il17c, Il17d, Il17ra, Il17rb, Il17rc, Il17rd,
Il18bp, Il18r1, Il18rap, Il19, Il1r1, Il1r2, Il1rap, Il1rapl1, Il1rapl2, Il1rl1, Il1rl2, Il20, Il20ra, Il20rb, Il21r, Il22ra1, Il23r, Il27ra, Il2rg, Il31, Il31ra, Il33, Il34, Il36a, Il3ra,
Il4, Il4i1, Il4ra, Il5, Il5ra, Il6, Il6ra, Il6st, Il7, Il7r, Il9r, Ildr1, Ildr2, Ilf2, Ilf3, Ilk, Ilrun, Immp1l, Immp2l, Immt, Imp3, Imp4, Impa1, Impa2, Impact,
Impdh1, Impdh2, Ina, Inafm1, Inafm2, Inava, Inca1, Incenp, Inf2, Ing1, Ing2, Ing3, Ing4, Ing5, Inha, Inhba, Inhbb, Inhbc, Inhca, Inip, Inka1, Inka2, Inmt, Ino80, Ino80b,
Ino80c, Ino80d, Ino80e, Inpp1, Inpp4a, Inpp4b, Inpp5a, Inpp5b, Inpp5d, Inpp5e, Inpp5f, Inpp5j, Inpp5k, Inppl1, Ins2, Insc, Insig1, Insig2, Insl6, Insm1, Insm2, Insr, Insrr, Insyn1, Insyn2a,
Insyn2b, Ints1, Ints10, Ints11, Ints12, Ints13, Ints14, Ints2, Ints3, Ints4, Ints5, Ints6, Ints6l, Ints7, Ints8, Ints9, Intu, Invs, Ip6k1, Ip6k2, Ipcef1, Ipmk, Ipo11, Ipo13, Ipo4,
Ipo5, Ipo7, Ipo8, Ipo9, Ipp, Ippk, Iqank1, Iqcb1, Iqcc, Iqce, Iqcf4, Iqcg, Iqch, Iqck, Iqgap1, Iqgap2, Iqgap3, Iqsec1, Iqsec2, Iqsec3, Iqub, Irag1, Irag2, Irak1, Irak1bp1,
Irak2, Irak3, Irak4, Ireb2, Irf1, Irf2, Irf2bp1, Irf2bp2, Irf2bpl, Irf3, Irf4, Irf5, Irf6, Irf7, Irf8, Irf9, Irgm1, Irgm2, Irgq, Irs1, Irs2, Irs3, Irs4, Irx2, Irx3,
Irx4, Irx5, Irx6, Isca1, Isca2, Iscu, Isg15, Isg20, Isg20l2, Isl1, Isl2, Islr, Islr2, Ism1, Ism2, Isoc1, Isoc2a, Ist1, Isy1, Isyna1, Itch, Itfg1, Itfg2, Itga1, Itga10,
Itga11, Itga2, Itga2b, Itga3, Itga4, Itga5, Itga6, Itga7, Itga8, Itga9, Itgae, Itgal, Itgam, Itgav, Itgb1, Itgb1bp1, Itgb2, Itgb3, Itgb3bp, Itgb4, Itgb5, Itgb7, Itgb8, Itgbl1, Itih1,
Itih3, Itih5, Itk, Itln1, Itm2b, Itm2c, Itpa, Itpk1, Itpka, Itpkb, Itpkc, Itpr1, Itpr2, Itpr3, Itprid1, Itprid2, Itprip, Itpripl1, Itpripl2, Itsn1, Itsn2, Ivd, Ivns1abp, Iws1, Izumo1,
Izumo1r, Izumo2, Izumo4, Jade1, Jade2, Jade3, Jag1, Jag2, Jagn1, Jak1, Jak2, Jak3, Jakmip1, Jakmip2, Jam2, Jam3, Jaml, Jarid2, Jazf1, Jcad, Jchain, Jdp2, Jhy, Jkamp, Jmjd1c,
Jmjd4, Jmjd6, Jmjd7, Jmjd8, Jmy, Josd1, Josd2, Jph1, Jph3, Jph4, Jpt1, Jpt2, Jrk, Jrkl, Jsrp1, Jtb, Jun, Junb, Jup, Kalrn, Kank1, Kank2, Kank3, Kank4, Kansl1,
Kansl1l, Kansl2, Kansl3, Kantr, Kars1, Kash5, Kat14, Kat2a, Kat2b, Kat5, Kat6a, Kat6b, Kat7, Kat8, Katna1, Katnal1, Katnal2, Katnb1, Katnbl1, Katnip, Kazald1, Kazn, Kbtbd11, Kbtbd12, Kbtbd13,
Kbtbd2, Kbtbd3, Kbtbd4, Kbtbd6, Kbtbd7, Kbtbd8, Kcmf1, Kcna1, Kcna10, Kcna2, Kcna3, Kcna4, Kcna6, Kcna7, Kcnab1, Kcnab2, Kcnab3, Kcnb1, Kcnb2, Kcnc1, Kcnc2, Kcnc3, Kcnc4, Kcnd1, Kcnd2,
Kcnd3, Kcne1, Kcne3, Kcne4, Kcng1, Kcng2, Kcng3, Kcng4, Kcnh1, Kcnh2, Kcnh3, Kcnh4, Kcnh5, Kcnh6, Kcnh7, Kcnh8, Kcnip1, Kcnip2, Kcnip3, Kcnip4, Kcnj1, Kcnj10, Kcnj11, Kcnj12, Kcnj13,
Kcnj15, Kcnj16, Kcnj2, Kcnj3, Kcnj4, Kcnj5, Kcnj6, Kcnj8, Kcnj9, Kcnk10, Kcnk12, Kcnk13, Kcnk15, Kcnk16, Kcnk2, Kcnk3, Kcnk4, Kcnk5, Kcnk6, Kcnk7, Kcnk9, Kcnma1, Kcnmb1, Kcnmb2, Kcnmb4,
Kcnn2, Kcnn3, Kcnn4, Kcnq1, Kcnq2, Kcnq3, Kcnq4, Kcnq5, Kcns1, Kcns2, Kcns3, Kcnt1, Kcnt2, Kcnu1, Kcnv1, Kcp, Kctd1, Kctd10, Kctd11, Kctd12, Kctd13, Kctd15, Kctd17, Kctd18, Kctd19,
Kctd2, Kctd20, Kctd21, Kctd3, Kctd4, Kctd5, Kctd6, Kctd7, Kctd8, Kctd9, Kdelr1, Kdelr2, Kdelr3, Kdf1, Kdg4, Kdm1a, Kdm1b, Kdm2b, Kdm3a, Kdm3b, Kdm4a, Kdm4b, Kdm4c, Kdm4d, Kdm5a,
Kdm5b, Kdm5c, Kdm5d, Kdm6a, Kdm6b, Kdm7a, Kdm8, Kdr, Kdsr, Keap1, Kera, Khdc3, Khdc4, Khdrbs1, Khdrbs2, Khdrbs3, Khk, Khnyn, Khsrp, Kiaa0100, Kiaa0895, Kiaa1522, Kidins220, Kif11, Kif12,
Kif13a, Kif13b, Kif14, Kif15, Kif16b, Kif17, Kif18a, Kif18b, Kif19a, Kif1a, Kif1b, Kif1c, Kif20a, Kif20b, Kif21a, Kif21b, Kif22, Kif23, Kif24, Kif26a, Kif26b, Kif2a, Kif2c, Kif3a, Kif3b,
Kif3c, Kif4, Kif5a, Kif5b, Kif5c, Kif6, Kif7, Kif9, Kifap3, Kifbp, Kifc1, Kifc2, Kifc3, Kifc5b, Kin, Kirrel1, Kirrel2, Kirrel3, Kiss1, Kiss1r, Kit, Kitl, Kiz, Klb, Klc1,
Klc2, Klc3, Klc4, Klf10, Klf11, Klf13, Klf14, Klf15, Klf16, Klf17, Klf2, Klf3, Klf4, Klf5, Klf7, Klf8, Klf9, Klhdc1, Klhdc10, Klhdc2, Klhdc3, Klhdc4, Klhdc7a, Klhdc8a, Klhdc8b,
Klhdc9, Klhl10, Klhl11, Klhl12, Klhl13, Klhl14, Klhl15, Klhl17, Klhl18, Klhl2, Klhl20, Klhl21, Klhl22, Klhl23, Klhl24, Klhl25, Klhl26, Klhl28, Klhl29, Klhl3, Klhl30, Klhl31, Klhl32, Klhl34, Klhl35,
Klhl36, Klhl38, Klhl42, Klhl5, Klhl6, Klhl7, Klhl8, Klk1, Klk10, Klk11, Klk13, Klk1b16, Klk1b5, Klk7, Klra1, Klra3, Klra5, Klrb1a, Klrc1, Klrd1, Klre1, Klrg2, Kmo, Kmt2a, Kmt2b,
Kmt2d, Kmt2e, Kmt5a, Kmt5b, Kmt5c, Kncn, Kndc1, Knl1, Knop1, Knstrn, Kntc1, Kplce, Kpna1, Kpna2, Kpna3, Kpna4, Kpna6, Kpna7, Kpnb1, Kptn, Krabd3, Krabd5, Kras, Krcc1, Kremen1,
Kremen2, Kri1, Krit1, Krr1, Krt1, Krt10, Krt13, Krt17, Krt18, Krt222, Krt35, Krt36, Krt39, Krt4, Krt42, Krt7, Krt76, Krt8, Krt80, Krt81, Krt83, Krt86, Krt87, Krtap10-34, Krtap11-1,
Krtap12-21, Krtap13-1, Krtap17-1, Krtap19-3, Krtap19-5, Krtap20-23, Krtap22-2, Krtap31-3, Krtap4-16, Krtap5-21, Krtap5-4, Krtap6-3, Krtap8-1, Krtcap2, Krtcap3, Krtdap, Ksr1, Ksr2, Kti12, Ktn1, Kxd1, Ky, Kyat1, Kyat3, Kynu,
L1cam, L1td1, L2hgdh, L3hypdh, L3mbtl1, L3mbtl2, L3mbtl3, L3mbtl4, Lacc1, Lactb, Lactb2, Lactbl1, Lad1, Lag3, Lage3, Lama1, Lama2, Lama3, Lama4, Lama5, Lamb1, Lamb2, Lamb3, Lamc1, Lamc2,
Lamc3, Lamp1, Lamp2, Lamp5, Lamtor1, Lamtor2, Lamtor3, Lamtor4, Lamtor5, Lancl1, Lancl2, Lancl3, Lap3, Laptm4a, Laptm4b, Laptm5, Large1, Large2, Larp1, Larp1b, Larp4, Larp4b, Larp6, Larp7, Lars1,
Lars2, Las1l, Lasp1, Lat, Lat2, Lats1, Lats2, Lax1, Layn, Lbh, Lbhd1, Lbhd2, Lbp, Lbr, Lbx1, Lbx2, Lca5, Lca5l, Lce1d, Lce1f, Lck, Lclat1, Lcmt1, Lcmt2, Lcn10,
Lcn2, Lcn9, Lcor, Lcorl, Lcp1, Lcp2, Lctl, Ldaf1, Ldah, Ldb1, Ldb2, Ldb3, Ldc1, Ldha, Ldhal6b, Ldhb, Ldhd, Ldlr, Ldlrad3, Ldlrad4, Ldlrap1, Ldoc1, Lef1, Lefty1, Lefty2,
Leg1, Lekr1, Lemd1, Lemd2, Lemd3, Lenep, Leng8, Leng9, Leo1, Lep, Lepr, Leprot, Leprotl1, Letm1, Letm2, Letmd1, Lfng, Lgals1, Lgals2, Lgals3, Lgals3bp, Lgals4, Lgals7, Lgals8, Lgals9,
Lgalsl, Lgi1, Lgi3, Lgi4, Lgmn, Lgr4, Lgr5, Lgr6, Lgsn, Lhb, Lhcgr, Lhfpl2, Lhfpl3, Lhfpl4, Lhfpl5, Lhfpl6, Lhfpl7, Lhpp, Lhx1, Lhx2, Lhx3, Lhx4, Lhx5, Lhx6, Lhx8,
Lhx9, Lias, Liat1, Lif, Lifr, Lig1, Lig3, Lig4, Lilra6, Lilrb4a, Lilrb4b, Lim2, Lima1, Limch1, Limd1, Limd2, Lime1, Limk1, Limk2, Lims1, Lims2, Lin28a, Lin37, Lin52, Lin54,
Lin7a, Lin7b, Lin7c, Lin9, Lingo1, Lingo2, Lins1, Lipa, Lipe, Lipg, Liph, Lipt1, Lipt2, Litaf, Litafd, Lix1, Lix1l, Lkaaear1, Llgl1, Llgl2, Llph, Lman1, Lman2, Lman2l, Lmbr1,
Lmbr1l, Lmbrd1, Lmbrd2, Lmcd1, Lmf1, Lmf2, Lmln, Lmna, Lmnb1, Lmnb2, Lmntd1, Lmo1, Lmo2, Lmo3, Lmo4, Lmo7, Lmod1, Lmod3, Lmtk2, Lmtk3, Lmx1a, Lnpep, Lnpk, Lnx1, Lnx2,
Lonp1, Lonp2, Lonrf1, Lonrf2, Lonrf3, Lox, Loxhd1, Loxl1, Loxl3, Loxl4, Lpar1, Lpar2, Lpar3, Lpar4, Lpar5, Lpar6, Lpcat1, Lpcat2, Lpcat3, Lpcat4, Lpgat1, Lpin1, Lpin2, Lpin3, Lpo,
Lpp, Lpxn, Lrat, Lratd1, Lratd2, Lrba, Lrch1, Lrch2, Lrch3, Lrch4, Lrcol1, Lrfn2, Lrfn4, Lrguk, Lrif1, Lrig1, Lrig2, Lrig3, Lrmda, Lrp1, Lrp10, Lrp11, Lrp12, Lrp1b, Lrp2,
Lrp2bp, Lrp3, Lrp4, Lrp5, Lrp6, Lrp8, Lrpap1, Lrpprc, Lrr1, Lrrc1, Lrrc14, Lrrc15, Lrrc17, Lrrc18, Lrrc2, Lrrc20, Lrrc23, Lrrc24, Lrrc25, Lrrc26, Lrrc27, Lrrc28, Lrrc30, Lrrc31, Lrrc34,
Lrrc36, Lrrc38, Lrrc39, Lrrc3b, Lrrc3c, Lrrc4, Lrrc40, Lrrc41, Lrrc42, Lrrc45, Lrrc46, Lrrc47, Lrrc49, Lrrc4b, Lrrc4c, Lrrc51, Lrrc52, Lrrc56, Lrrc57, Lrrc58, Lrrc59, Lrrc61, Lrrc63, Lrrc66, Lrrc7,
Lrrc71, Lrrc72, Lrrc73, Lrrc74b, Lrrc75a, Lrrc75b, Lrrc78, Lrrc8a, Lrrc8b, Lrrc8c, Lrrc8d, Lrrc8e, Lrrc9, Lrrcc1, Lrrd1, Lrrfip1, Lrrfip2, Lrriq1, Lrriq3, Lrriq4, Lrrk1, Lrrk2, Lrrn1, Lrrn2, Lrrn3,
Lrrn4, Lrrn4cl, Lrrtm1, Lrrtm2, Lrrtm3, Lrrtm4, Lrsam1, Lrtm1, Lrtm2, Lrwd1, Lsamp, Lsg1, Lsm1, Lsm10, Lsm11, Lsm12, Lsm14a, Lsm14b, Lsm2, Lsm3, Lsm4, Lsm5, Lsm6, Lsm7, Lsm8,
Lsmem1, Lsp1, Lsr, Lss, Lst1, Lta, Lta4h, Ltb, Ltb4r1, Ltb4r2, Ltbp1, Ltbp2, Ltbp4, Ltbr, Ltc4s, Ltf, Ltk, Ltn1, LTO1, Ltv1, Luc7l, Luc7l2, Luc7l3, Lum, Lurap1,
Lurap1l, Luzp1, Luzp4, Lvrn, Lxn, Ly6c2, Ly6e, Ly6g5b, Ly6g5c, Ly6g6c, Ly6g6d, Ly6g6e, Ly6g6f, Ly6h, Ly6k, Ly6m, Ly75, Ly86, Ly9, Ly96, Lyar, Lyg1, Lyl1, Lyn, Lynx1,
Lypd1, Lypd3, Lypd4, Lypd5, Lypd6, Lypd6b, Lypd9, Lypla1, Lypla2, Lyplal1, Lyrm1, Lyrm2, Lyrm4, Lyrm7, Lyrm9, Lyset, Lysmd1, Lysmd2, Lysmd3, Lysmd4, Lyst, Lyve1, Lyzl4, Lyzl6, Lzic,
Lztfl1, Lztr1, Lzts1, Lzts2, Lzts3, M1ap, M6pr, Mab21l2, Mab21l3, Macf1, Macir, Maco1, Macrod1, Macrod2, Macroh2a1, Macroh2a2, Mad1l1, Mad2l1, Mad2l1bp, Mad2l2, Madcam1, Madd, Maea, Mael, Maf,
Maf1, Mafa, Mafb, Maff, Mafg, Mafk, Mageb16, Mageb3, Maged1, Maged2, Magee1, Mageh1, Magel2, Magi1, Magi2, Magi3, Magix, Magoh, Magohb, Magt1, Maip1, Majin, Mak, Mak16, Mal,
Mal2, Malsu1, Malt1, Mamdc2, Mamdc4, Maml1, Maml2, Maml3, Mamld1, Mamstr, Man1a, Man1a2, Man1b1, Man1c1, Man2a1, Man2a2, Man2b1, Man2b2, Man2c1, Manba, Manbal, Manea, Maneal, Manf, Mansc1,
Mansc4, Maoa, Map10, Map1a, Map1b, Map1lc3a, Map1lc3b, Map1s, Map2, Map2k1, Map2k2, Map2k3, Map2k4, Map2k5, Map2k6, Map2k7, Map3k1, Map3k10, Map3k11, Map3k12, Map3k14, Map3k15, Map3k2, Map3k20, Map3k21,
Map3k3, Map3k4, Map3k5, Map3k6, Map3k7, Map3k7cl, Map3k8, Map3k9, Map4, Map4k1, Map4k2, Map4k3, Map4k4, Map4k5, Map6, Map7, Map7d1, Map7d2, Map7d3, Map9, Mapda, Mapk1, Mapk10, Mapk11, Mapk12,
Mapk13, Mapk14, Mapk15, Mapk1ip1, Mapk1ip1l, Mapk3, Mapk4, Mapk6, Mapk7, Mapk8, Mapk8ip1, Mapk8ip2, Mapk8ip3, Mapk9, Mapkap1, Mapkapk2, Mapkapk3, Mapkapk5, Mapkbp1, Mapre1, Mapre2, Mapre3, Mapt, Marchf1, Marchf10,
Marchf11, Marchf2, Marchf3, Marchf4, Marchf5, Marchf6, Marchf7, Marchf8, Marchf9, Marcks, Marcksl1, Marf1, Mark1, Mark2, Mark3, Mark4, Mars1, Mars2, Marveld1, Marveld2, Marveld3, Mas1, Maskbp3, Masp1, Mast1,
Mast2, Mast3, Mast4, Mastl, Mat2a, Mat2b, Matcap1, Matk, Matn1, Matn2, Matn3, Matn4, Matr3, Mau2, Mavs, Max, Mb21d2, Mbd2, Mbd3, Mbd3l1, Mbd4, Mbd5, Mbd6, Mbip, Mblac1,
Mblac2, Mbnl1, Mbnl2, Mbnl3, Mboat1, Mboat2, Mboat7, Mbp, Mbtd1, Mbtps1, Mbtps2, Mc1r, Mc3r, Mc4r, Mc5r, Mcam, Mcat, Mcc, Mccc1, Mccc2, Mcee, Mcemp1, Mcf2, Mcf2l, Mcfd2,
Mcidas, Mcl1, Mcm10, Mcm2, Mcm3, Mcm3ap, Mcm4, Mcm6, Mcm7, Mcm8, Mcmbp, Mcmdc2, Mcoln1, Mcoln2, Mcoln3, Mcph1, Mcpt1, Mcrip1, Mcrip2, Mcrs1, Mctp1, Mctp2, Mcts1, Mcts2, Mcu,
Mcub, Mcur1, Mdc1, Mdfi, Mdfic, Mdga1, Mdga2, Mdh1, Mdh1b, Mdh2, Mdk, Mdm2, Mdm4, Mdn1, Mdp1, Me1, Me2, Me3, Mea1, Meaf6, Meak7, Mecom, Mecp2, Mecr, Med1,
Med10, Med11, Med12, Med12l, Med13, Med13l, Med14, Med16, Med17, Med18, Med19, Med20, Med21, Med22, Med24, Med25, Med26, Med27, Med28, Med29, Med30, Med31, Med4, Med6, Med7,
Med8, Med9, Medag, Mef2a, Mef2b, Mef2c, Mef2d, Megf10, Megf11, Megf6, Megf8, Megf9, Mei1, Mei4, Meig1, Meiob, Meioc, Meiosin, Meis1, Meis2, Meis3, Melk, Meltf, Memo1, Men1,
Meox1, Mep1b, Mepce, Mertk, Mesd, Mesp1, Mest, Met, Metap1, Metap1d, Metap2, Metrn, Metrnl, Mettl1, Mettl13, Mettl14, Mettl15, Mettl16, Mettl17, Mettl18, Mettl2, Mettl21a, Mettl21c, Mettl21e, Mettl22,
Mettl23, Mettl24, Mettl25, Mettl25b, Mettl26, Mettl27, Mettl28, Mettl3, Mettl4, Mettl5, Mettl6, Mettl8, Mettl9, Mex3a, Mex3b, Mex3c, Mex3d, Mfap1a, Mfap1b, Mfap2, Mfap3, Mfap3l, Mfap5, Mff, Mfge8,
Mfhas1, Mfn1, Mfn2, Mfng, Mfrp, Mfsd1, Mfsd11, Mfsd12, Mfsd2a, Mfsd2b, Mfsd6, Mfsd6l, Mfsd8, Mga, Mgam, Mgarp, Mgat1, Mgat2, Mgat3, Mgat4a, Mgat4b, Mgat4c, Mgat4e, Mgat4f, Mgat5,
Mgat5b, Mgll, Mgme1, Mgmt, Mgp, Mgrn1, Mgst1, Mgst2, Mgst3, Mia, Mia2, Mia3, Mib1, Mib2, Mical1, Mical2, Mical3, Micall1, Micall2, Micos10, Micos13, Micu1, Micu2, Mid1, Mid1ip1,
Mid2, Mideas, Midn, Mief1, Mief2, Mien1, Mier1, Mier2, Mier3, Mif, Mif4gd, Miga1, Miga2, Miip, Milr1, Mims1, Mims2, Minar1, Mindy1, Mindy2, Mindy3, Mindy4, Mink1, Minpp1, Mios,
Mipep, Mipol1, Mis12, Mis18a, Mis18bp1, Misp, Misp3, Mitd1, Mitf, Mix23, Mixl1, Mki67, Mkks, Mkln1, Mknk1, Mknk2, Mkrn1, Mkrn2, Mkrn3, Mks1, Mkx, Mlana, Mlc1, Mlec, Mlf1,
Mlf2, Mlh1, Mlh3, Mlip, Mlkl, Mllt1, Mllt10, Mllt11, Mllt3, Mllt6, Mlxip, Mlxipl, Mlycd, Mmaa, Mmab, Mmachc, Mmadhc, Mmd, Mme, Mmel1, Mmgt1, Mmgt2, Mmp11, Mmp14, Mmp15,
Mmp16, Mmp17, Mmp19, Mmp2, Mmp20, Mmp21, Mmp23, Mmp25, Mmp8, Mmp9, Mmrn1, Mms19, Mms22l, Mmut, Mn1, Mnat1, Mnd1, Mndal, Mnmip1, Mns1, Mnt, Mnx1, Moap1, Mob1a, Mob1b,
Mob2, Mob3a, Mob3b, Mob3c, Mob4, Mobp, Mocos, Mocs1, Mocs2, Mocs3, Mog, Mogat1, Mogat2, Mogs, Mok, Mon1a, Mon1b, Mon2, Morc1, Morc2a, Morc2b, Morc3, Morc4, Morf4l1, Morf4l2,
Morn1, Morn2, Morn3, Morn4, Morn5, Mosmo, Mospd1, Mospd2, Mospd3, Mov10, Mov10l1, Moxd1, Mpc1, Mpc2, Mpdu1, Mpdz, Mpg, Mphosph10, Mphosph6, Mphosph8, Mphosph9, Mpi, Mpig6b, Mpl, Mplkip,
Mpnd, Mpo, Mpp1, Mpp2, Mpp3, Mpp4, Mpp7, Mppe1, Mpped1, Mpped2, Mprip, Mpst, Mptx1, Mpv17, Mpv17l, Mpv17l2, Mpz, Mpzl1, Mpzl2, Mpzl3, Mr1, Mrap, Mrap2, Mras, Mrc2,
Mre11a, Mreg, Mrfap1, Mrgbp, Mrgprb8, Mrgpre, Mrgprf, Mri1, Mrln, Mrm1, Mrm2, Mrm3, Mrnip, Mro, Mroh1, Mroh2a, Mroh3, Mroh5, Mroh6, Mroh7, Mroh8, Mrpl1, Mrpl10, Mrpl11, Mrpl12,
Mrpl13, Mrpl14, Mrpl15, Mrpl16, Mrpl17, Mrpl18, Mrpl19, Mrpl2, Mrpl20, Mrpl21, Mrpl22, Mrpl23, Mrpl24, Mrpl27, Mrpl28, Mrpl3, Mrpl30, Mrpl32, Mrpl33, Mrpl34, Mrpl35, Mrpl36, Mrpl37, Mrpl38, Mrpl39,
Mrpl4, Mrpl40, Mrpl41, Mrpl42, Mrpl43, Mrpl44, Mrpl45, Mrpl46, Mrpl47, Mrpl48, Mrpl49, Mrpl50, Mrpl51, Mrpl52, Mrpl53, Mrpl54, Mrpl55, Mrpl57, Mrpl58, Mrpl9, Mrps10, Mrps11, Mrps12, Mrps14, Mrps15,
Mrps16, Mrps17, Mrps18a, Mrps18b, Mrps18c, Mrps2, Mrps21, Mrps22, Mrps23, Mrps24, Mrps25, Mrps26, Mrps27, Mrps28, Mrps30, Mrps31, Mrps33, Mrps34, Mrps35, Mrps5, Mrps6, Mrps7, Mrps9, Mrrf, Mrs2,
Mrtfa, Mrtfb, Mrto4, Ms4a10, Ms4a13, Ms4a19, Ms4a2, Ms4a20, Ms4a4c, Ms4a4d, Ms4a6b, Ms4a7, Ms4a8a, Msantd1, Msantd2, Msantd3, Msc, Msh2, Msh3, Msh4, Msh5, Msh6, Msi1, Msi2, Msl1,
Msl2, Msl3, Msl3l2, Msln, Msmb, Msmo1, Msn, Msrb1, Msrb2, Msrb3, Mss51, Mst1, Mst1r, Mstn, Msto1, Msx1, Msx3, Mt-Cyb, Mt1, Mt2, Mt3, Mta1, Mta2, Mta3, Mtap,
Mtarc2, Mtbp, Mtch1, Mtch2, Mtcl1, Mtcl2, Mtcl3, Mtco1, Mtco2, Mtcp1, Mtdh, Mterf1a, Mterf1b, Mterf2, Mterf3, Mterf4, Mtf1, Mtf2, Mtfmt, Mtfp1, Mtfr1, Mtfr1l, Mtfr2, Mtg1, Mtg2,
Mthfd1, Mthfd1l, Mthfd2, Mthfd2l, Mthfr, Mthfs, Mthfsd, Mthfsl, Mtif2, Mtif3, Mtln, Mtm1, Mtmr1, Mtmr10, Mtmr11, Mtmr12, Mtmr14, Mtmr2, Mtmr3, Mtmr4, Mtmr6, Mtmr7, Mtmr9, Mtnap1, Mtnd1,
Mtnd2, Mtnd3, Mtnd4, Mtnd4l, Mtnd5, Mtnd6, Mtnr1a, Mtnr1b, Mto1, Mtor, Mtpap, Mtpn, Mtr, Mtres1, Mtrex, Mtrf1, Mtrf1l, Mtrr, Mtss1, Mtss2, Mttp, Mturn, Mtus1, Mtus2, Mtx1,
Mtx2, Mtx3, Muc1, Muc13, Muc19, Muc2, Mucl3, Mul1, Mus81, Mustn1, Mutyh, Mvb12a, Mvb12b, Mvd, Mvk, Mvp, Mx2, Mxd1, Mxd3, Mxd4, Mxi1, Mxra7, Mxra8, Myadm, Myadml2,
Myb, Mybbp1a, Mybl2, Mybpc1, Mybpc2, Mybphl, Myc, Mycbp, Mycbp2, Mycl, Mycn, Myct1, Myd88, Mydgf, Myef2, Myg1, Myh1, Myh10, Myh11, Myh13, Myh14, Myh7, Myh7b, Myh9, Myl1,
Myl12a, Myl12b, Myl3, Myl4, Myl6, Myl6b, Myl9, Mylip, Mylk, Mylk2, Mylk3, Mylpf, Mymx, Mynn, Myo10, Myo15b, Myo18a, Myo19, Myo1b, Myo1c, Myo1d, Myo1e, Myo1f, Myo1g, Myo1h,
Myo3a, Myo5a, Myo5b, Myo6, Myo7a, Myo9a, Myo9b, Myoc, Myocd, Myocos, Myof, Myom3, Myorg, Myot, Myoz3, Mypop, Myrf, Myrip, Mysm1, Myt1, Myt1l, Myzap, Mzb1, Mzf1, Mzt1,
Mzt2, N4bp1, N4bp2, N4bp2l1, N4bp2l2, N4bp3, Naa10, Naa11, Naa12, Naa15, Naa16, Naa20, Naa25, Naa30, Naa35, Naa38, Naa40, Naa50, Naa60, Naa80, Naaa, Naalad2, Nab1, Nab2, Nabp1,
Nabp2, Naca, Nacad, Nacc1, Nacc2, Nadk, Nadk2, Nadsyn1, Nae1, Naf1, Naga, Nagk, Naglu, Nagpa, Nags, Naip2, Naip6, Nalcn, Nalf1, Nampt, Nanog, Nanos1, Nanos3, Nanp, Nans,
Nap1l1, Nap1l4, Nap1l5, Napa, Napb, Napepld, Napg, Naprt, Napsa, Narf, Nars1, Nars2, Nasp, Nat1, Nat10, Nat8f1, Nat8f4, Nat8f7, Nat8l, Nat9, Natd1, Nav1, Nav2, Nav3, Naxd,
Naxe, Nbas, Nbdy, Nbea, Nbeal1, Nbeal2, Nbl1, Nbn, Nbr1, Ncald, Ncam1, Ncam2, Ncan, Ncapd2, Ncapg, Ncapg2, Ncaph, Ncaph2, Ncbp1, Ncbp2, Ncbp3, Nccrp1, Ncdn, Nceh1, Ncf1,
Ncf2, Ncf4, Nck1, Nck2, Nckap1, Nckap1l, Nckap5, Nckap5l, Nckipsd, Ncln, Ncmap, Ncoa1, Ncoa2, Ncoa4, Ncoa5, Ncoa6, Ncoa7, Ncor2, Ncr1, Ncs1, Ncstn, Ndc1, Ndc80, Nde1, Ndel1,
Ndfip1, Ndfip2, Ndn, Ndnf, Ndor1, Ndrg1, Ndrg2, Ndrg3, Ndrg4, Ndst1, Ndst3, Ndst4, Ndufa1, Ndufa10, Ndufa11, Ndufa12, Ndufa13, Ndufa2, Ndufa3, Ndufa5, Ndufa6, Ndufa7, Ndufa8, Ndufa9, Ndufab1,
Ndufaf1, Ndufaf2, Ndufaf3, Ndufaf4, Ndufaf5, Ndufaf6, Ndufaf7, Ndufaf8, Ndufb10, Ndufb11, Ndufb11b, Ndufb2, Ndufb3, Ndufb4, Ndufb5, Ndufb6, Ndufb7, Ndufb8, Ndufb9, Ndufc1, Ndufc2, Ndufs1, Ndufs2, Ndufs3, Ndufs4,
Ndufs5, Ndufs6, Ndufs7, Ndufs8, Ndufv1, Ndufv2, Ndufv3, Neb, Nebl, Necab1, Necab2, Necab3, Necap1, Necap2, Nectin1, Nectin2, Nectin3, Nectin4, Nedd1, Nedd4, Nedd4l, Nedd8, Nedd9, Nefh, Nefl,
Nefm, Negr1, Neil1, Neil2, Neil3, Nek1, Nek10, Nek11, Nek2, Nek3, Nek4, Nek5, Nek6, Nek7, Nek8, Nek9, Nelfa, Nelfb, Nelfcd, Nelfe, Nell1, Nell2, Nemf, Nemp1, Nemp2,
Nenf, Nepn, Nes, Net1, Neto1, Neu1, Neu2, Neu3, Neu4, Neurl1a, Neurl1b, Neurl2, Neurl3, Neurl4, Neurod1, Neurod4, Neurod6, Neurog1, Neurog3, Nexn, Nf1, Nf2, Nfam1, Nfasc, Nfat5,
Nfatc2, Nfatc2ip, Nfatc3, Nfatc4, Nfe2l1, Nfe2l2, Nfe2l3, Nfia, Nfib, Nfic, Nfil3, Nfix, Nfkb1, Nfkb2, Nfkbia, Nfkbib, Nfkbid, Nfkbie, Nfkbil1, Nfkbiz, Nfrkb, Nfs1, Nfu1, Nfx1, Nfxl1,
Nfya, Nfyb, Nfyc, Ngb, Ngdn, Ngef, Ngf, Ngly1, Ngrn, Nhej1, Nherf1, Nherf2, Nhlrc1, Nhlrc2, Nhlrc3, Nhlrc4, Nhp2, Nhs, Nhsl1, Nhsl2, Niban1, Niban2, Niban3, Nicn1, Nicol1,
Nid1, Nid2, Nif3l1, Nifk, Nim1k, Nin, Ninj1, Ninj2, Ninl, Nip7, Nipa2, Nipal1, Nipal2, Nipal3, Nipal4, Nipbl, Nipsnap1, Nipsnap2, Nipsnap3a, Nipsnap3b, Nisch, Nit1, Nit2, Nkain1, Nkain2,
Nkain3, Nkain4, Nkap, Nkapd1, Nkapl, Nkd1, Nkd2, Nkiras1, Nkiras2, Nkpd1, Nkrf, Nktr, Nkx1-2, Nkx2-1, Nkx2-2, Nkx2-3, Nkx3-1, Nkx6-1, Nle1, Nlgn1, Nlgn2, Nlgn3, Nlk, Nln, Nlrc3,
Nlrc4, Nlrc5, Nlrp12, Nlrp14, Nlrp6, Nlrp9c, Nlrx1, Nmb, Nmbr, Nmd3, Nme1, Nme2, Nme3, Nme4, Nme5, Nme6, Nme7, Nme8, Nme9, Nmi, Nmnat1, Nmnat2, Nmnat3, Nmral1, Nmrk1,
Nmt1, Nmt2, Nmur1, Nmur2, Nnat, Nnmt, Nnt, Noa1, Noazfp, Nob1, Nobox, Noc2l, Noc3l, Noc4l, Noct, Nod1, Nod2, Nodal, Nog, Nol10, Nol11, Nol12, Nol3, Nol4, Nol4l,
Nol6, Nol7, Nol8, Nol9, Nolc1, Nom1, Nomo1, Nono, Nop10, Nop14, Nop16, Nop2, Nop53, Nop56, Nop58, Nopchap1, Nos1, Nos1ap, Nos3, Nosip, Nostrin, Notch1, Notch3, Notch4, Noto,
Notum, Nova1, Nova2, Nox1, Nox4, Noxa1, Noxo1, Noxred1, Npas1, Npas2, Npat, Npbwr1, Npc1, Npc2, Npcd, Npdc1, Npepl1, Npepps, Npff, Npffr2, Nphp1, Nphp3, Nphp4, Nphs1, Npl,
Nploc4, Npm1, Npm3, Npnt, Nppb, Nppc, Npr1, Npr2, Npr3, Nprl2, Nprl3, Npsr1, Nptn, Nptx1, Nptx2, Nptxr, Npvf, Npw, Npy, Npy1r, Npy2r, Npy4r, Npy5r, Nqo1, Nqo2,
Nr0b1, Nr0b2, Nr1d1, Nr1d2, Nr1h2, Nr1h3, Nr1h5, Nr1i2, Nr1i3, Nr2c1, Nr2c2, Nr2c2ap, Nr2e1, Nr2e3, Nr2f1, Nr2f2, Nr2f6, Nr3c2, Nr4a1, Nr4a2, Nr4a3, Nr5a2, Nr6a1, Nradd, Nrarp,
Nras, Nrbf2, Nrbp1, Nrbp2, Nrcam, Nrdc, Nrde2, Nrep, Nrf1, Nrg1, Nrg2, Nrg3, Nrg4, Nrgn, Nrip1, Nrip3, Nrm, Nrn1, Nrn1l, Nrp1, Nrp2, Nrros, Nrtn, Nrxn1, Nrxn2,
Nrxn3, Nsa2, Nsd1, Nsd2, Nsd3, Nsdhl, Nsf, Nsfl1c, Nsg1, Nsg2, Nsl1, Nsmaf, Nsmce1, Nsmce2, Nsmce3, Nsmce4a, Nsmf, Nsrp1, Nsun2, Nsun3, Nsun4, Nsun5, Nsun6, Nsun7, Nt5c,
Nt5c1a, Nt5c2, Nt5c3, Nt5c3b, Nt5dc1, Nt5dc3, Nt5e, Nt5el, Nt5m, Ntan1, Ntaq1, Ntf3, Ntf5, Nthl1, Ntm, Ntmt1, Ntn1, Ntn3, Ntn4, Ntn5, Ntng1, Ntng2, Ntpcr, Ntrk1, Ntrk2,
Ntrk3, Nts, Ntsr1, Ntsr2, Nuak1, Nuak2, Nub1, Nubp1, Nubp2, Nubpl, Nucb1, Nucb2, Nucks1, Nucleolin, Nudc, Nudcd1, Nudcd2, Nudt1, Nudt12, Nudt13, Nudt14, Nudt16, Nudt16l1, Nudt16l2, Nudt17,
Nudt18, Nudt19, Nudt2, Nudt21, Nudt22, Nudt3, Nudt4, Nudt5, Nudt6, Nudt7, Nudt8, Nudt9, Nuf2, Nufip1, Nufip2, Nuggc, Numa1, Numb, Numbl, Nup107, Nup133, Nup153, Nup155, Nup160, Nup188,
Nup205, Nup210, Nup214, Nup35, Nup37, Nup42, Nup43, Nup50, Nup54, Nup58, Nup85, Nup88, Nup93, Nupr1, Nus1, Nusap1, Nutf2, Nutm1, Nutm2, Nvl, Nwd1, Nwd2, Nxf1, Nxn, Nxnl2,
Nxpe3, Nxpe5, Nxph1, Nxph2, Nxph3, Nxph4, Nxt1, Nxt2, Nyap1, Nyap2, Nynrin, Oacyl, Oaf, Oard1, Oas1b, Oas1c, Oas1d, Oas1e, Oas1g, Oas1h, Oas2, Oasl1, Oasl2, Oat, Oaz1,
Oaz2, Obi1, Obsl1, Oc90, Oca2, Ocel1, Ociad1, Ociad2, Ocln, Ocrl, Odad1, Odad3, Odad4, Odaph, Odc1, Odf2, Odf2l, Odr4, Ofd1, Oga, Ogdh, Ogdhl, Ogfod1, Ogfod2, Ogfod3,
Ogfr, Ogfrl1, Ogg1, Ogn, Ogt, Oip5, Oit3, Ola1, Olah, Olfm1, Olfm3, Olfm4, Olfml2a, Olfml2b, Olfml3, Olig1, Olig2, Olig3, Oma1, Omg, Omp, Omt2b, Onecut1, Onecut3, Opa1,
Opa3, Opalin, Opcml, Ophn1, Oplah, Opn1sw, Opn3, Opn4, Oprd1, Oprk1, Oprl1, Oprm1, Optc, Optn, Or10a3b, Or10a3n, Or10a48, Or10aa1, Or10ad1, Or10ak11, Or10ak16, Or10al6, Or10al7, Or10c1, Or10d3,
Or10d5, Or10g1b, Or10g3b, Or10g9b, Or10h28, Or10j2, Or10j27, Or10j3, Or10j3b, Or10j5, Or10j7, Or10k2, Or10q3, Or10v5, Or10w1, Or10z1, Or11m3, Or12d13, Or12d2, Or12e13, Or12e7, Or12j2, Or13a26, Or13ae2, Or13c25,
Or13c9, Or13l2, Or14a257, Or14j6, Or14j9, Or1ak2, Or1e21, Or1e26, Or1e33, Or1f12, Or1i2, Or1j15, Or1j19, Or1o3, Or2a56, Or2ag15, Or2at4, Or2b11, Or2c1, Or2d3b, Or2d4, Or2f1b, Or2g25, Or2g7, Or2h2,
Or2j6, Or2r11, Or2t1, Or2t26, Or2t45, Or2w1b, Or2w25, Or2y1f, Or3a1b, Or4a70, Or4a81, Or4c104, Or4c105, Or4c114, Or4c115, Or4c121, Or4c126, Or4c127, Or4c12b, Or4c15b, Or4d10, Or4d2, Or4d5, Or4f15, Or4k1,
Or4k15, Or4p18, Or4p19, Or4p23, Or4p8, Or51a10, Or51a43, Or51b6, Or51f1d, Or51h1, Or51i2, Or51l1, Or51m1, Or51q1c, Or51v14, Or52ad1, Or52b2, Or52b4i, Or52d3, Or52e4, Or52h7, Or52l1, Or52m1, Or52n2b, Or52n4,
Or52r1, Or52s6, Or52w1, Or52z14, Or52z15, Or56b34, Or5a3, Or5ae2, Or5ak4, Or5an6, Or5an9, Or5ar1, Or5b105, Or5b108, Or5b111, Or5b94, Or5d16, Or5d18, Or5d35, Or5d47, Or5e1, Or5g29, Or5h17, Or5k8, Or5l13,
Or5m11b, Or5m3, Or5m5, Or5m8, Or5p51, Or5p56, Or5p76, Or5w13, Or5w16, Or6b3, Or6c1b, Or6c2, Or6c205, Or6c208, Or6c214, Or6c35, Or6d12, Or6k14, Or6k4, Or6n1, Or6p1, Or6y1, Or6z7, Or7c70, Or7d10,
Or7e174, Or7g20, Or7h8, Or8b12i, Or8b37, Or8b39, Or8b44, Or8b51, Or8b56, Or8b57, Or8b9, Or8d4, Or8g17, Or8g2, Or8g23, Or8g32, Or8g52, Or8k1, Or8k17, Or8k18, Or8s8, Or8u8, Or8w1, Or9k2, Or9s13,
Or9s14, Or9s23, Orai1, Orai2, Orai3, Orc1, Orc2, Orc3, Orc4, Orc5, Orc6, Ormdl1, Ormdl2, Ormdl3, Os9, Osbp, Osbp2, Osbpl10, Osbpl11, Osbpl1a, Osbpl2, Osbpl3, Osbpl5, Osbpl6, Osbpl7,
Osbpl8, Osbpl9, Oscar, Oscp1, Oser1, Osgep, Osgepl1, Osgin1, Osgin2, Osm, Osmr, Osr1, Osr2, Ost4, Ostc, Ostf1, Ostm1, Otoa, Otol1, Otop1, Otop2, Otop3, Otos, Otp, Otub1,
Otub2, Otud1, Otud3, Otud4, Otud5, Otud6a, Otud6b, Otud7a, Otud7b, Otulin, Otulinl, Otx1, Ovca2, Ovch2, Ovol1, Ovol2, Oxa1l, Oxct1, Oxct2a, Oxld1, Oxnad1, Oxr1, Oxsm, Oxsr1, Oxt,
Oxtr, P2rx1, P2rx2, P2rx3, P2rx4, P2rx5, P2rx6, P2rx7, P2ry1, P2ry12, P2ry13, P2ry14, P2ry2, P2ry6, P3h1, P3h2, P3h3, P3h4, P4ha1, P4ha2, P4hb, P4htm, Pa2g4, Pabir1, Pabir2,
Pabpc1, Pabpc1l, Pabpc2, Pabpc4, Pabpc4l, Pabpc6, Pabpn1, Pacc1, Pacrg, Pacrgl, Pacs1, Pacs2, Pacsin1, Pacsin2, Pacsin3, Padi2, Padi3, Padi4, Padi6, Paf1, Pafah1b1, Pafah1b2, Pafah1b3, Pafah2, Pag1,
Pagr1a, Pagr1b, Paics, Paip1, Paip2, Paip2b, Pak1, Pak1ip1, Pak2, Pak3, Pak4, Pak5, Pak6, Pakap, Palb2, Pald1, Palld, Palm, Palm3, Palmd, Pals1, Pals2, Pam, Pam16, Pamr1,
Pan2, Pan3, Pank1, Pank2, Pank3, Pank4, Panx1, Panx2, Paox, Papln, Papola, Papolb, Papolg, Pappa, Pappa2, Papss1, Paqr3, Paqr4, Paqr5, Paqr6, Paqr7, Paqr8, Paqr9, Pard3, Pard3b,
Pard6a, Pard6b, Pard6g, Parg, Park7, Parl, Parm1, Parn, Parp10, Parp11, Parp12, Parp14, Parp2, Parp3, Parp4, Parp6, Parp8, Parp9, Parpbp, Pars2, Parva, Parvb, Parvg, Pask, Pate13,
Pate14, Pate2, Pate7, Patj, Patl1, Patz1, Pawr, Pax1, Pax2, Pax3, Pax5, Pax6, Pax7, Pax8, Pax9, Paxbp1, Paxip1, Paxx, Pbdc1, Pbk, Pbld1, Pbld2, Pbrm1, Pbx1, Pbx2

Transcription factor: Smc1a (structural maintenance of chromosomes 1A)
